Set: viral membrane
Species: Homo sapiens
Database: Harmonizome dataset COMPARTMENTS Text-mining Protein Localization Evidence Scores
Description: The lipid bilayer of a virion, a complete fully infectious extracellular virus particle. (Gene Ontology, GO_0036338)
Set type: cellular component
Association: protein-cellular component associations from automated text-mining of biomedical literature
Measurement: association by text-mining

Genes (227):
ERVW-1, CCR5, CD4, GYPC, CD209, ACKR1, CD81, CDSN, ERF, NPTN, CLEC4M, NECTIN1, FURIN, TACSTD2, TNFRSF14, GP2, CXCR4, ICAM3, LMLN, CACNA2D4, ENGASE, PDPN, OXGR1, CD46, KNTC1,
ZNF17, MOGS, FAM20C, PLVAP, HAS1, HS3ST5, NECTIN2, BST2, SLC20A2, IFNA1, GPR15, CDR2, PCSK7, PILRA, CR2, SLC52A2, MAGIX, CANX, RAF1, TMPRSS11A, SIGLEC1, DEFB104A, PCSK6, EPOR, IGHV3-30,
ERVFRD-1, CPD, SERPINH1, HS3ST1, MST1R, XPR1, TBC1D20, CCL3, TAPT1, LPO, GP5, CCR8, MBTPS1, PDE6D, CXCL12, CLEC1B, HLA-B, DMBT1, CYB5R3, CWC15, KRAS, ACE2, GPR62, CMKLR2, REPS2,
GLB1, SCARB1, MCAT, NPC1, SLC25A18, CD79A, AGL, TSG101, TNF, P4HB, FTH1, IL2, SFTPD, GNPNAT1, GPR85, ERV3-1, CLEC4G, FTL, SERPINB3, CLDN1, GRN, CENPV, ICAM1, LCK, EFNB2,
DOK1, SHMT1, CD82, UNC50, CALR, THY1, CD34, CCR3, SP6, MX1, EPHA5, GSTA3, GSTA4, GSTA2, GSTA1, INA, TMPRSS2, GPANK1, PGC, EPHA1, B2M, NRGN, SH2D3C, EPHA7, PPIA,
RAB1A, CD63, DEFB104B, IFNE, SYTL5, CD55, AXL, MAN1A1, APLNR, CPVL, ANOS1, DAG1, TMPRSS11D, GALNT2, AP3D1, LTA, CD59, NSG2, ALB, SRC, VARS1, MAST2, EPHA3, HRC, CD38,
PTDSS2, ITGAL, SGMS1, GH1, MICB, EPO, RPL28, HYAL2, CD53, TRAM1, CCL4L2, EDEM3, VPS4A, LMAN1, PMEL, CCR4, NUPR1, CCR1, TBATA, CCL4L1, SNX16, CTSL, DDX3Y, TGOLN2, SRSF1,
MGAT4C, GH2, ANPEP, SDC2, EPHB4, ABO, H1-2, IFITM3, HSP90B1, PUS3, PCSK5, CDR1, YES1, TRIT1, MBL2, IRF6, CLDN7, CCL3L1, PROS1, KLK11, GYPE, CCL4, BABAM1, SLAMF6, PLA2G1B,
ZBTB32, SCAI, WFDC2, SORL1, GAS6, ANXA6, TLR7, CD300A, VCP, RSPH1, IFITM1, DEFA5, LDLR, CAMKV, TFRC, ALKBH1, DNAH8, CFP, EPHA2, IL2RG, TMBIM4, USE1, DHDH, NBPF10, NBL1,
CR1, AMOTL1
